Organism: Homo sapiens
Source: Rat Genome Database disease ontology annotations
Evidence codes: IAGP association of genotype and phenotype

Genes annotated directly (1):
- MEIOB (meiosis specific with OB-fold): IAGP from ClinVar; IAGP from OMIM

Disease: spermatogenic failure 22
A spermatogenic failure that is characterized by autosomal recessive inheritance of spermatocyte maturation arrest resulting in azoospermia that has material basis in mutation in the MEIOB gene on chromosome 16p13.
Identifier: DOID:0070177
Synonyms: SPGF22
Parent terms: is a autosomal recessive disease; is a spermatogenic failure; is a azoospermia
